Therapeutic Target Database, literature-reported target

Drugs by highest clinical status
Investigative: PFI-3 (inhibitor)

Function: Required for the stability of the SWI/SNF chromatin remodeling complex SWI/SNF-B (PBAF). Acts as a negative regulator of cell proliferation. Involved in transcriptional activation and repression of select genes by chromatin remodeling (alteration of DNA-nucleosome topology).
Synonyms: hPB1; Protein polybromo-1; Polybromo-1D; PB1; BRG1-associated factor 180; BAF180
Gene: PBRM1
Target: Polybromo-1 (PBRM1)
